microRNA set: branched-chain amino acid transmembrane transporter activity (GO:0015658)
Species: Homo sapiens
Database: miEAA, GO Annotations indirect mature

microRNAs (66):
hsa-miR-106a-5p, hsa-miR-106b-5p, hsa-miR-1226-5p, hsa-miR-1252-5p, hsa-miR-1262, hsa-miR-1264, hsa-miR-1286, hsa-miR-150-5p, hsa-miR-17-5p, hsa-miR-203b-5p, hsa-miR-20a-5p, hsa-miR-20b-5p, hsa-miR-2116-3p, hsa-miR-26b-5p, hsa-miR-27a-3p, hsa-miR-27b-3p, hsa-miR-3126-5p, hsa-miR-3164, hsa-miR-3202, hsa-miR-328-3p, hsa-miR-4476, hsa-miR-4510, hsa-miR-4539, hsa-miR-4701-3p, hsa-miR-4713-5p,
hsa-miR-4722-5p, hsa-miR-4762-3p, hsa-miR-4774-5p, hsa-miR-513a-5p, hsa-miR-519a-3p, hsa-miR-519b-3p, hsa-miR-519c-3p, hsa-miR-519d-3p, hsa-miR-520g-3p, hsa-miR-520h, hsa-miR-526b-3p, hsa-miR-526b-5p, hsa-miR-532-3p, hsa-miR-548b-3p, hsa-miR-548l, hsa-miR-548n, hsa-miR-5681b, hsa-miR-5683, hsa-miR-6127, hsa-miR-6129, hsa-miR-6130, hsa-miR-6133, hsa-miR-629-3p, hsa-miR-6499-3p, hsa-miR-651-3p,
hsa-miR-6718-5p, hsa-miR-6734-5p, hsa-miR-6736-5p, hsa-miR-6741-5p, hsa-miR-6760-5p, hsa-miR-6820-3p, hsa-miR-6834-5p, hsa-miR-6867-3p, hsa-miR-6875-5p, hsa-miR-6876-5p, hsa-miR-7-5p, hsa-miR-7515, hsa-miR-8485, hsa-miR-873-5p, hsa-miR-92a-3p, hsa-miR-93-5p
